Organism: Homo sapiens
Source: Harmonizome dataset ENCODE Transcription Factor Targets (part 2 of 3)
Set type: transcription factor
Association: target gene-transcription factor associations by binding of transcription factor near transcription start site of gene
Measurement: transcription factor DNA-binding by ChIP-seq

Genes, continued:
ZNF644, AAAS, TRABD2A, REV3L, MICALL2, BRPF3, SGMS1, LOC100507501, RABIF, CASC15, CCT2, CCT4, TMCO6, BKGD, KRIT1, GORASP2, ATG9A, METTL17, ZNF143, SURF4, RNF11, RPLP1, ELAC2, CCDC121, ZNF826P,
HBP1, GJC1, CTNNA1, ATP23, PCDHGB6, SYCP2L, RIDA, PPP1R26, GCA, TSC22D2, EIF4E2, MED9, DHX38, FBXW7, CSDE1, FEN1, SLC39A6, ZBTB21, HSPE1, KRABD5, ANAPC5, SEC23A, C1orf35, DLD, ARPIN-AP3S2,
TBC1D2, ZPR1, HASPIN, GLCCI1, PNPLA4, MBNL3, ARFGEF1, MRPL18, KLHL11, MPP1, WDPCP, ARHGAP1, MPV17L, AACS, ZMAT2, FKBP3, NDUFAF3, H4C8, TLCD1, HNRNPA3, WDR47, SNRNP40, ORC3, SNORD24, LOC150776,
FLT1, MIR4741, ERVK13-1, RPL15, PRPF38A, WBP4, PELO, MTDH, TAX1BP3, STRIP2, H2AC1, POLM, TRPM7, RPL8, EMC1, TAF12, NLRP6, MTR, VPS9D1, PRXL2A, BMPR1A, CCDC47, DNTTIP2, CHD2, NEK8,
C11orf68, MTX2, SLC30A1, GATB, SSRP1, POLR1H, SPSB1, ST13, FABP5P3, FOXP1, NDUFB7, TUBB3, MGAT2, SUMO1, NFAT5, LMCD1, DHX8, SPRY2, EIF4B, EIF4G2, SAMD10, MOGAT1, PAFAH1B1, ARIH2, QDPR,
UBE2L3, ANAPC1, GALNS, RNF13, NCAPG, GDF9, KLC1, REL, H1-6, DUSP3, CHURC1-FNTB, YTHDC1, PNRC1, SEC24C, MIR4488, SLC71A2, TERF2IP, SMIM8, WDR87, RPL17, LOC100287042, EMC6, MLF2, ZC3H8, SAMD4B,
LRRC4C, TM9SF4, ZFTA, CLPSL2, TRIM41, RHBDD3, FAM13B, RMST, REPIN1, RAB11A, LGALSL, MAP2K3, MIER3, MYO19, TRIM7, FABP6, LAMTOR5, TXNL4B, PFDN4, CLIP1, RIMOC1, SDC2, SNORA3B, GTPBP10, ZNF689,
AKR7A2, NDUFC2-KCTD14, MRPL13, PDCD4, ACTR1B, PKN2, MIR4674, KLC2, ZSCAN30, PRELID1, GDE1, LINC01547, PDS5B, LENG9, HECW2, SENP7, PARP4, ING4, GCC1, MRPL40, EIF3B, BAZ1B, C6orf52, TUBB2A, SF3B5,
CEBPE, FEZ2, VPS36, ZFC3H1, ZNF252P, H1-10-AS1, SNORD5, TPGS1, NXT2, MACROH2A2, PDHB, MTFMT, SFR1, WSB1, ATF6, AMOTL2, POLI, PPP4C, ZNF33A, WDCP, KDM4D, LARP7, CEP76, PRRC1, SGO1,
NOLC1, FA2H, MTMR2, EXT1, EIF4H, TRIP11, ADPGK, NSD1, GLDC, LOC100506368, SIKE1, KDM4A, LOC439994, ATXN2L, C1orf56, TUBGCP3, GPT2, PTPA, VPS45, ZMYND12, WDR48, TSPYL2, CHD6, HERPUD1, HTR7,
MBLAC2, NOL7, RHAG, SNX8, TOX4, AUNIP, NUP35, PNO1, ZNF843, RTCB, SNORD15A, SNRPG, CHST6, RTKN, KLHL15, AKAP8L, SLC5A3, ST3GAL1, PDXDC1, PRRG2, MIR1304, DGKH, VASN, SNORD101, SNORD80,
SUB1, ZNF521, UBA52, ASB6, ERV3-1, ARK2N, CWC27, ZC3H14, SDCCAG8, COPS3, U2SURP, MAPKAPK2, AFG2A, ZMYM2, NDFIP1, LOC100129518, WBP1, ZNF84, UBIAD1, DGAT1, KLHL7, ID1, ATP2A2, NME6, PAICS,
THSD1P1, MIR153-1, PBRM1, MECOM, MRPS14, LOC100272217, HFM1, MIR3153, GBA1, VIRMA, RBM47, CD164L2, LLGL1, TCAIM, REXO1, LRRC8B, ATG7, MIR9-1, IL17D, SPCS3, MTHFS, ZNF169, PIM2, KDM1A, CAB39,
REV1, ANO6, EHD4, DDX27, CUL1, MYD88, SNORD49B, CMC2, CFAP298, GABPA, MIR611, CFAP184, TRAF6, DPY19L1, WDR25, SHC1, MIR19A, PLCB3, LYN, RPL22, MUM1, SST, SMPDL3B, NEFM, RRM1,
ZC3H7A, FBXO8, EPHB2, SIDT2, CA11, ZIC2, FRAT1, NXPH2, EDC4, RASAL2, SKA1, TMEM41B, SMAP1, SNORA13, MSX2, ACCS, NEK1, LOC100379224, ANKAR, MSH6, ZBTB7B, COX6A1, CALM2, ATP5F1D, NTRK1,
SNORA26, DHRSX, EHD1, GNAS-AS1, ZDHHC13, ATG16L2, DRAM2, CCDC142, MARCHF7, SPRYD4, SLC27A3, RANBP2, TXLNG, ATG13, SGTB, RPL18A, IL17RB, PDE12, TBC1D17, LRRC8D, DCPH1, H2BC8, PER2, PDPN, ELK4,
FRG1BP, ELP2, TMEM123, PAGR1, GLYR1, GRAMD1A, SDHB, MTCH2, TTC12, CALCOCO1, S100A13, RHOT1, SCD, FBXO28, DAPK1, PHIP, CEP135, CWC25, ZNF236, SEPTIN2, ACAD10, STAG3L2, MACROD1, CSRNP1, ERF,
SNHG5, DSE, SETD6, LYST, WDR37, PITHD1, GINM1, RAB24, WTAP, ZSCAN25, EXOSC9, DDAH1, HEMGN, NDC80, ERBB2, LMBR1, CCDC80, BNIP2, FHOD3, ZNF398, MIPEP, TIMM17A, RTN4, BCLAF1, POLA2,
ANKRD12, RAB18, TMEM217, MAT2A, PCID2, PJVK, EPC1, DARS2, PPP4R4, H1-3, MCEE, VPS35L, ALG10B, SNORD61, ZBTB1, USP44, ARSK, MIR1181, PAXBP1-AS1, VDAC2, DANCR, F2RL1, MIR632, PRKCQ, RHOB,
SRC, LOXL1, NPM1, SNORA71E, IFT70B, ZNF141, SLC5A5, LSG1, SLC7A14, PPP1R9A, TWF2, PCIF1, H2AC11, SNORD45C, VASP, UGGT1, SKAP2, CDC14A, DHRS4-AS1, TRIM65, SNORD74, DCAF6, MARCHF3, SNORD12, RPL11,
TTC9C, METAP1, SNORD17, STK32C, ATP6V1E1, HDGFL3, ARL5A, MARK2P9, RBX1, NSMCE4A, UQCC6, SERBP1, TTC21B, DKC1, TYMSOS, SENP5, FXN, AASDH, ZNF787, CNOT7, RGL2, ENSA, LACC1, TOR1AIP2, XPO4,
RECQL5, HEATR5A, SEC24B-AS1, IPO13, GLI3, TRIP6, L2HGDH, ERMARD, DCTN4, UBR2, GTF2H2C, PRDX4, ZNF33B, INTS7, MAPK6, KIAA0319L, TRIM56, THRAP3, PCDH10, ALDH2, DUSP28, ARHGAP42, POMT2, LEPR, QRSL1,
RMDN1, SCAND3, KIAA1586, ZNF695, RIOK2, RPL34, MIR148A, ZNF678, BBS4, ORAI3, CWC22, RAB11FIP1, MCCC2, ZNF788P, DTNB, ST3GAL2, PRLR, PSMC4, ENO1, HARS1, EML1, PGM2, DHX9, NT5DC3, SLC25A28,
CARNMT1, JUND, SC5D, ZNF670-ZNF695, PRMT9, ABHD13, UAP1, SMAD4, PPIL6, MTIF3, VRTN, SMOX, CBX4, ZNF829, NDUFB9, ZNF532, PTOV1, METTL25B, ARGLU1, ARF3, JMJD1C, MSMO1, CCDC42, ZNF518A, SEC22C,
TAPT1, XRCC4, SNORD81, LPP-AS2, TAFA4, RIBC1, SMDT1, AP2B1, ZC3HAV1, ZBTB39, APMAP, PSMD8, CNOT2, LINC00339, SRP72, DDX1, RBL1, MGC45800, SNAI1, CTSA, EGR4, PTGES2, TCTA, TENT4B, DENND4B,
PACSIN2, TMEM223, RMND5B, P2RX4, PPIL1, COX16, ZNF763, ASF1B, ACER3, THUMPD3, ECSIT, IL4I1, ASAH1, EIF1AY, NTRK2, DNAJC16, OCLN, DDX23, LOC646762, FANCG, MIR3193, EIF3F, KCNB1, ZCWPW1, EXOSC8,
RPL28, CACNA2D1, ZNF614, ZNF646, TIGD5, ALDH5A1, SHISA2, ANKRD17, LSM7, MRPS34, FGFR2, CCDC144A, ZSWIM4, TMEM134, VGF, RTL10, MALSU1, TLL2, MCOLN2, TCIRG1, FOXN3, JAGN1, TBC1D22A, CCDC169, UMPS,
NUP88, RPS13, CRPPA, NAF1, KANSL3, DCAF12, ITGA6, ATRAID, STXBP4, ZEB2, HS1BP3, EZR, UQCRC1, KIT, MBNL1, BICRA, NDUFA7, MDP1, SAAL1, KRT18, BOLA1, DECR1, PTGES3, KCTD9, ZNF329,
SAR1A, NIP7, NR2C2, SALL2, RCC1, H2AJ, TFIP11, ZNF91, RNF6, NUDCD1, SRR, MIR4519, ZFYVE26, PRDX5, PSMC3, IGDCC4, ZNF682, ZMYM6, PSMD3, PMAIP1, MAD2L1, MAGED1, METTL4, SLC35F4, CCDC97,
FAM117B, TBX3, ZMYM1, ZNF610, OBI1, FSIP2, SETMAR, GOLGA7B, CXCL2, GALNT5, SAMM50, LINC00467, TERF2, METAP1D, DNAAF10, ARSD, PIM1, RITA1, DYNC1LI2, MTMR4, LGMN, HMGCL, MIR3167, GUSBP2, INTS6,
H2BC21, QPRT, RBM41, C9orf78, DTD1, SYN1, FAM161B, ADAMTS3, ZNF660, PFKFB3, VAPA, RNF121, DDX50, SMO, SOST, SFT2D3, PIMREG, RYR1, PPP2CA, RAI14, CRBN, SGF29, CATSPERE, TCP1, ATF2,
USP47, WARS2, USP10, KPNA6, PABPC4, THAP5, ATXN10, CRADD, GSTCD, RABL3, CTH, PIP4P2, PTMA, NXN, SLC35A5, SLC6A6, EXD2, SUMO2, METTL16, DHX15, DRC9, RIC1, LONP1, SNORD12C, RALGAPB,
TRPM4, LRBA, FAM86C2P, TMEM116, DENND6B, ASTL, SNORD16, FCRLA, PEAK1, PRSS50, PANK4, ZNF274, U2AF1, CLDN4, HNRNPA1, ZC3H4, TGDS, NONO, INSM2, SNORA24, RAB3IP, OSBPL11, PANK1, CCDC138, RPL10,
IQGAP1, SCARNA17, KLF1, GTF2B, UGDH, EXOSC7, MIR3913-1, PHLDA3, CD69, FUT4, GALC, SERPINB8, RFC2, DUSP2, COX15, LOC344967, NIPSNAP2, ADK, ITGA4, SNORD59A, TTC23L, CPNE7, CARS2, FAM149B1, SUPT7L,
LMAN1, TUBA1B, SLC7A5P2, LEPROTL1, PRKACB, NDUFS3, PLGRKT, LSM14A, PRKDC, LINC01011, BRD8, HAUS1, BRWD3, LAMC1, UTP11, ACY1, SOCS4, TIMM22, TBCE, PRICKLE3, ALG13, DVL1, ARID1A, AKR1B1, CD40,
TRAPPC8, PMM2, TRAPPC2L, RIPK2, JARID2, IFT56, LARGE1, FLAD1, DNA2, CDC45, TEPSIN, CHAMP1, CCDC77, MPDU1, PPIG, MIR22HG, SNRPB, NAXD, NR1D2, PAPSS1, SEC22B, CCNH, DIDO1, MIR4442, MUTYH,
EXOC4, ANAPC7, H2AC15, PPP3CB, SS18L1, TADA1, COPZ1, TRIL, SPIRE1, NR2C1, PSCA, CLYBL, SLAIN2, BOLA3-DT, RABGGTB, CEBPZ, ARL1, RPL35, TMEM138, AARS2, PSMC6, SDHC, DAP3, CMC1, AJUBA,
RBPMS, ACYP2, FOXA3, C11orf24, B3GALT4, MIR564, NUDT16L2P, H2AZ1, TRAM1, CALU, NDUFB5, SLC30A5, NR1H2, ARMCX6, ITGA1, GBE1, IRX2, MARVELD2, DLL4, IFNAR1, AP5Z1, ELP5, AAR2, TXNRD1, ZC3HC1,
SFRP1, SNHG20, SYPL1, MIR3652, HES1, BCL2L11, UNC13A, MPST, TNPO2, LMNB1, IQCC, TCTN3, DCUN1D5, PDLIM1, ATP5PD, C1orf94, BEST3, RPL30, TUBB6, SENP6, CDC42EP2, NOP53, USP25, ALG6, HYAL2,
MIR4707, ATPSCKMT, MICOS10-NBL1, ZNF43, ANKHD1, USO1, RELL1, PAAF1, PALS2, GPAT4, MYC, CENPT, FZD2, R3HCC1, LOC100129917, CDRT15P3, MIR4505, AFG3L1P, EMG1, XBP1, RHBDD2, TMEM94, LINC00526, PATJ, CPPED1,
RABGAP1, RBBP8, TM9SF1, UNC79, RLIM, ZNF784, SRPK1, EXOC6B, AURKAIP1, FANCM, GTF2H2C_2, CACNA2D2, MIR4522, CLN3, DOK6, MIR3684, FBXO33, OARD1, ADAMTSL4, PUM3, ZHX1-C8orf76, PSTK, DMTF1, NAT9, FBXO11,
SALL4, DDIT3, SNHG9, CCDC144CP, TNFSF9, ZNF165, ANP32A, ATF5, CCDC126, ZNF714, FRAS1, CEP43, DMWD, TIPIN, SOX15, PURB, ZNF362, RINT1, MRPL32, ARHGAP5, SCAF8, NUP50, BCL9, PYGO2, SF3A3,
MRPL47, PFKFB2, SERPINB1, CACHD1, ANAPC11, CRH, GOLGA4, CCNA2, DNAJB1, CENPQ, TTLL7, EPRS1, DNAJB6, MCM10, UTP14A, ZNF805, COASY, MDM4, SEC63, ACAA1, C2orf42, PGAP4, GRB14, UBE4B, BCAS2,
ARID2, SFRP2, EEF1AKMT2, SOX2, ATP6V1G2, KDM4C, PIGP, SNRPA, TRNT1, INSR, DMRTA1, CCNB1IP1, GGACT, RPL23A, ITM2C, ALDH6A1, PTRHD1, EMD, HIF1A, H2AC4, ZFAND5, ZNF181, UBA3, PRMT6, COPA,
BCOR, SLC7A2, LOC100287015, PABPC1, PPP6R2, SNIP1, LOC100130093, DICER1-AS1, SNHG12, ST7L, TEAD3, DIAPH1, ARIH1, TTLL12, SEH1L, GCAT, ESCO2, C1orf216, HK2, HECTD2, LOC284080, UBE3D, TADA2A, EMC3, AP2A2,
C12orf60, ZNF140, HM13, CCT6B, COG1, RPS19, EXOSC3, MCM3, B4GALT3, PAN2, SEC24B, UQCRFS1, AMACR, ZBTB24, ZNF559-ZNF177, SPICE1, FBXL17, MIR1915, TEX9, DNAJB5, QSOX2, MIR4784, ADAMTS20, RNF169, DNAJC1,
HES3, USP48, NT5DC2, CDC123, DCAKD, TATDN2, TYMS, WSB2, EIF3M, PSEN1, ARL14EP, MYADM, TBC1D22B, PEX13, NEK4, SND1, DDX6, RNF170, BRCA2, MIR320A, TMEM121, RPS27L, TBCA, CCT8, SNORD77,
RAB39A, CHMP1B, SAP30BP, ZNF669, TXNDC12, GADD45GIP1, DDX28, DSP, WDR82, FOXM1, RAB22A, PSEN2, LOC728392, PVALEF, STK17A, ZNF26, LOC100289361, SMARCE1, NRTN, IPMK, AXIN1, L3MBTL2, TAOK3, TRIM37, RPS9,
HMGN3, PAF1, CHAC1, XKR5, DLG1, RELA, UBE2D2, MIGA1, SNORA4, RAB37, RANBP10, USP22, HERC6, ANKLE2, PPP1R27, CIB1, ZFAND4, RFC1, DPYD, SMARCB1, SUPT16H, TTC27, FBXL3, TMEM97, HEXB,
CA13, RFXANK, QRICH1, DNAJC2, MIR3613, SNX13, RNU6ATAC, PPCS, TPMT, ZNF625, GARS1, PODNL1, C4orf36, RHOA, ATXN2, MIR3188, WAPL, MIR3661, GABPB2, HDGF, TXN, PABPN1, TOP1MT, GABPB1-IT1, CABLES1,
KLF10, XKR4, HIPK3, CDO1, CDK5R1, TPK1, RHO, MAN2A1, RSL1D1, CLK1, OSER1, LRP12, PNN, NMT2, CSRNP2, IDNK, LINC00229, KIF27, GYG1, PCNA, ZNF629, MTERF1, FUCA2, G3BP1, INTS15,
MIR4449, TPH2, RRM2, PILRB, DENR, HDLBP, PSMA6, ACTL6A, TUT4, SNRNP25, ESD, RPL4, MIIP, ATP5PO, CNN3, SEC31A, SPPL2B, PMS1, CEP350, WDR6, NEUROD4, CARD8, KCNG3, TTC17, FBXL18,
PNPLA3, EML4, ATE1, PTP4A2, KDM6A, CARINH, ZFP64, B3GALNT2, SLIRP, ZNF777, BRWD1-AS1, POFUT1, DTD2, HMBS, NELFB, ARIH2OS, CREBBP, ORC1, CHAF1A, GRIA2, CKS2, MIR3650, INAFM1, SSTR1, PEX14,
SMNDC1, GIN1, RPL38, PRMT2IP, SF1, TMED9, SMG9, TRIM23, SIX4, SNX24, SRP19, GAN, TAF6, YWHAH-AS1, WWP2, APOE, ANAPC4, ZBTB10, NCBP3, ZNF394, MGAT4B, ISCA1, DHRS4L1, ATAD2, AGPS,
YME1L1, VMA21, RPAP1, ATP6V0C, PAWR, LAS1L, TMOD3, SLC25A21, EMC10, DOCK7, BTBD3, LPIN2, SNORD79, EPHB3, TMEM209, PRXL2B, SNORD83B, CDKN3, SNORD50A, NLE1, H6PD, USP53, PHACTR4, LOC100506746, CTR9,
MTO1, CNTNAP2, PDCL, EIF5A, HNRNPUL2-BSCL2, SLFN12, TAF1D, SBF2, BEND6, LZTS2, RUSF1, RALGPS2, MAGEL2, ZNF737, AP4S1, NFXL1, RAB34, KIAA1958, MGAT1, VCAN, ZSCAN9, SNRPA1, PLAAT5, BEX3, MLH1,
PHLDA1, TRAPPC13, UNK, CTSC, ZNF593, IRX2-DT, DNMT1, MRM1, MRPL38, ZFP62, PDE5A, AP3S1, DCTN5, TCF3, SCAMP4, SNRNP48, MIB2, LATS2, AUP1, UNC5D, PET117, PRKRA, FAM131C, PSMD2, SLC29A1,
SPRED1, LOH12CR2, ZFPL1, SNORA32, PSMD13, CLCN7, CREB3L4, CILK1, JPX, POLE3, CCDC57, TSACC, FCHO2, MTRES1, SLC19A2, CTDSP2, FABP5, ZHX2, NUMA1, ANKRD13B, PLEKHG2, SNORA18, TAB2, ZNF182, ZZZ3,
MIR146B, LOC652276, LIPT2, TRAIP, CMC4, GMPPB, CCNT2, UHRF2, UBN1, CDC37, FGF9, H2AC25, NECTIN3, FAM221A, ETS2, BIN1, ZNF587, SRP14, HNRNPA1L2, GTF3C1, RBM25, RMRP, TMEM256-PLSCR3, UBE3C, ZNF775,
GNAL, SETD2, GSTA4, CMIP, TUBG1, KIAA1143, OR51I2, TOMM20L, FZD6, ZNF225, SMC1A, DECR2, KLHDC7A, KRI1, POLR1D, NIPA2, TCP11L2, LMLN, CHMP3, MCRIP2, GNG3, RAB5A, CNST, UBP1, CIBAR1,
THAP3, LOC93622, SDR39U1, PPP4R3B, MINDY2, SPEN, UGCG, MOSPD1, PPID, FASTKD2, TRAF3IP2-AS1, ALG2, MIR3665, RACK1, IGF2R, MRPL27, SLC5A6, LOC100506548, PKDCC, ELOVL6, VMA12, RAB12, MIR1282, AKAP7, AKAP9,
ABHD10, PHF23, FBXO31, HADHB, DNAJC7, INTS1, ZNF34, MTG1, ACSF3, SMG5, KCNK5, EP300, PCM1, HARS2, CSKMT, ORC2, FBXO24, RRP1, MFSD11, VEGFA, USP11, SYF2, TCOF1, HIRIP3, TMEM47,
FOSB, CRY2, CCSER2, ITGB1, MAN2C1, SLC30A3, ZNF3, TENT4A, SS18, MAVS, SMG6, RFX3, ZNF821, KNL1, ZNF688, RNF166, SLC22A4, SPTSSA, PDCD6IP, FUNDC2, SLC39A9, ACOT7, SNORD18A, ABCA7, COG8,
TNFAIP3, ZSCAN26, NCBP2, SEPTIN7P2, TRAPPC2B, LUZP1, ADAM22, ZNF595, DDX60L, TAMM41, SUMF2, MXD3, ZSWIM7, SIX5, FAM151B, RBM12, FUS, TRMT61B, CPSF7, DOCK8, RHCG, SPTLC2, ST8SIA3, NHP2, PICK1,
TMEM9, D21S2088E, ST7-OT4, SPAG9, ASH2L, MIR3184, PCDH19, MIR223, RNASE4, ENKUR, TSEN2, NCSTN, RPAP3, ZBTB40, ZNF880, OGG1, BPTF, ARF6, IARS1, NDUFB11, FTX, MARVELD3, NLGN4Y, TRIM68, DROSHA,
H2AC17, ZFP36L2, PRDM5, MED15, ANKZF1, CNOT4, SNORD12B, SYN2, FBXL15, VAMP4, TBL1XR1, KIF22, DHRS3, EEF1G, CRCP, LRRC4, ZNF41, DNAJC19, HNRNPUL2, MIR191, GOT1, H3C12, TACO1, POLR2H, ZNF296,
BCL2L13, PDZD8, KLHDC4, TBC1D9B, PEF1, MED13, SNORD105, BABAM1, PLOD1, IMPA1, MIR7-3HG, ANKRD30BL, ATL2, SPECC1L, PSTPIP2, HSPBAP1, WDR70, TXNL1, SLC7A11, PSMC5, ADCK5, CENPL, FOXD3, DLGAP5, ZNF876P,
RND1, ZDHHC6, CEP131, PSMB2, CDK5RAP2, DRAXIN, CISD1, TM2D3, FNIP2, PIAS4, HEBP2, SLC31A2, ELOA, RPS3, COQ9, USP15, UBN2, ZNF8, HMGB1, SF3B4, CDS2, PCK1, BAG2, MRPL1, H2AC6,
SLC4A11, H4C13, ZNRF1, CCDC25, PDXP, EIF3D, MIR3913-2, LRR1, ZNF718, CYBA, DMAP1, KCNC3, ACTR10, RAN, PIPOX, MYBBP1A, RIOK1, CCDC90B, WIPI2, VGLL3, RAD1, METTL18, CISD2, ACADVL, STXBP1,
PHLDA2, CHORDC1, PIP4K2B, ZNF653, MTARC1, SEC23IP, ZNF793, KCNQ1OT1, RBAK, UPF2, TRIB2, CHCHD1, MARVELD1, PRDM2, RPL9, CCT5, NUFIP1, ERCC6L2-AS1, CACNG3, SOX11, MCU, FBXO6, PTPN1, ADGRL2, KLHL27,
KBTBD6, HNRNPD, PRPF39, COQ8B, CDC25C, C8orf76, PNPLA5, EPM2AIP1, GPKOW, PSAP, LYRM1, EFCAB7, ICA1, PRTFDC1, TMEM238, CADPS2, KPTN, DAZAP2, LOC113230, CFL2, TMEM70, TM2D1, ADGRV1, DHRS11, LRRN1,
OR51B5, TXLNGY, TYW3, THAP7-AS1, WDR43, BLTP3A, NUP62CL, SLC25A29, SEMA7A, C11orf58, ZNF251, KHSRP, TIGD6, SLIT2, ZNF626, SEC13, DDX21, BTF3, GLRX3, FAAP100, EXOC5, SNORD48, CHKB, RPS14, RBM6,
LRRC1, UBE2S, USE1, EFNB1, PEX5L, DDX19B, SNX18, C22orf39, ZNF267, DNAJC28, MRPL39, RFK, UGGT2, OSBPL8, POLQ, TFAP4, NRF1, PPP6C, EIF4EBP2, EOGT, FOXO3, ZNF135, CIP2A, GDAP1L1, SLC41A1,
KPNA1, CDV3, SLC25A15, MIR4453, CPED1, GDPGP1, LSM11, SMU1, USP20, MOV10, ADSL, COPB2, STRN4, DARS1, BMS1P4, TNFRSF12A, ARHGAP29, DOT1L, NUP37, LOC100506023, RALGAPA1, SLC36A1, DPM1, SLC16A9, EEF2,
ANTKMT, KIF1A, EGFL7, FSIP1, ZBTB2, ZNF174, TMEM187, CENPU, SLC66A1, KMT5B, HUS1, SLC6A9, G6PC3, LOC145783, PTCD2, ZBTB11, MMAA, MYH9, TUBGCP6, SYN3, ZNF22, TEAD4, NDUFV2, PACRGL, RBM18,
ERLIN2, EIF2S2, LRRC59, MTMR7, ERMP1, EEF1A1, FBXW4, RBM33, NDUFAF5, ZNF589, NXF1, EPB41L5, NOL12, ALG8, NRBF2, ZFAT, GNPAT, HNRNPA1P10, FOSL2, FAM169A, TNFAIP8, AZI2, CLNS1A, ZNF724, CELF6,
H2BC4, PDCD7, SURF2, CASC2, TMEM175, AMIGO3, TAF3, VEZT, IVD, SECISBP2L, HNRNPF, HNRNPK, PROCA1, DCTN1, YBX1, MALAT1, XAB2, TMA16, ANKLE1, LPXN, ESRP2, ITGB1BP1, CENPO, ZBTB35, SERTAD1,
HMGN4, POU2F1, C8orf58, LUC7L3, SPNS1, SUMF1, PMS2P1, ECPAS, H2AC12, NOB1, SEZ6, VPS13D, RASD1, LOC100128164, IKZF3, CYB561A3, RBM23, INTS2, COA8, LOC100499194, DMAC1, CDC42EP5, LOC644961, DUSP23, ALCAM,
MPC2, BLM, ALDH1A2, SCRT2, LRP11, STRN, NAGPA, CBX6, CA8, RAD51C, PTTG1, ANKRD36, ZNF547, OVCA2, DNAJB2, MIR17, PM20D2, GABRA5, KLHL5, NUDT15, SLC24A2, UQCC2, IFT80, ZNF22-AS1, H1-5,
PXMP4, MRPS15, ACVR1, SREBF2, PCBP1, ACTR1A, TMED10, XPR1, IRF2BP2, NISCH, CNIH3, PPP1R3D, ZFP91, ISCU, IKBIP, DENND5B, ZNF584, DCAF15, RNF144B, WWC2-AS2, BECN1, AHDC1, TNKS, CATSPERD, TP53BP1,
LIMA1, MTG2, SORL1, ADGRA3, MRPS22, ZFYVE9, DOP1A, TCF25, AK8, ZSCAN16, GEMIN8P4, GPATCH8, PSPH, XRCC3, NCAPG2, ACBD5, UBE2J1, VILL, CTCFL, HELB, MIR367, NRXN2, SUFU, EIF2B3, MIR4646,
RDH14, DSCC1, SNORA71D, MRPL3, PUS1, LOC728613, CLDN1, CTNNAL1, ARF5, SNORD58A, PHOSPHO2, ZC3H12C, MFN2, BCL9L, DCUN1D3, BORCS8-MEF2B, ZNF638, CEBPB, MAP3K3, TPP2, POP1, C2orf68, CCN1, LOC100287036, ELOB,
CCDC180, CD200, GNAS, NAA15, TMEM267, RAD51, H2AX, POLDIP3, PSMA2, GATAD2B, SNORD4B, CABYR, USF2, FLJ30679, DYNC1LI1, ABCE1, RPS11, TVP23C-CDRT4, MMUT, SNORD42B, AGFG1, LUC7L, MIR4322, DTL, ZNF142,
PRMT8, CUEDC2, PLEKHJ1, SELENOO, DZIP3, DDX39A, CGN, TMEM216, SMAD7, ERO1A, CXorf58, HIGD2A, ARFIP2, DHFR, USP34, BRF2, TYW2, RUNX1T1, MAPKAPK5, MIR4492, MED29, EIF1AX, BAMBI, TMSB4X, AKAP8,
HDAC4, H2BC7, NUS1, ATP6V1B2, EARS2, TP53, DDX19A, GPATCH2, MST1P2, DDX11L2, SRRM2, NARS1, PIKFYVE, SAFB, EEF1AKMT3, RNF181, CCDC148, PNMA1, TMEM222, STMP1, RNF123, CYCS, ACTB, DCUN1D2, CBX3,
CCNG1, ARHGDIA, UBE2E3, GSTT1, TKFC, TRNP1, ZMYM5, MCUR1, TARDBP, HUWE1, EIF2B4, PDCD2L, ATP10D, LOC100507053, ZNF100, GAPDH, KRT8, KCTD11, LOC100289230, METTL15, NR1H3, ZNF649, ERC2, PSME4, DHDH,
GALNT2, GEMIN7, SNORA63, RNF146, FBXL5, PTCD3, HIBADH, TYRO3, S100A2, ALKBH5, KCTD14, SELENOW, LOC645513, MAK16, GLI1, TRPC1, HSPA5, ZNF747, PIGG, RSPH6A, IGFLR1, TASOR, GPATCH4, CNOT1, SMAD1,
RPL32P3, PTHLH, MYO1B, TP53RK, NPTN, RB1, TIAL1, CYP51A1, AJM1, NUDT16, GMFB, MXD1, TEX22, ATOX1, MIR3191, CDK1, HEXA-AS1, SETBP1, E2F3, EZH1, PTRH2, MRPL17, YTHDF2, ARL4C, THOC6,
CAD, ATF1, CMTM4, ACP1, MSRA, PCNP, NT5C, NUP93, PRRT1, CPEB3, PECR, SNORD57, ZDHHC4, NBR2, GPHRA, NFATC2IP, MRPL58, NFE2L2, PHRF1, FLII, RTN4IP1, ST6GAL1, MIR1908, CCP110, KIF3B,
ZDHHC17, ETAA1, NOC4L, LARP4, TWSG1, BTG1, NUSAP1, KDM5A, WASHC2A, HDDC3, HSPH1, TLE4, EPHA7, OR52A1, JAK1, C16orf95, POFUT4, C19orf48P, METTL5, EEIG1, SCAMP1, NPBWR1, RSRP1, SCLT1, SKIC8,
PPIH, GATAD2A, ADAT3, STIL, SPINT1, NCDN, SNORA50C, ZNF696, ASXL2, IFT122, CCDC34, ZMPSTE24, TMEM101, KIAA0232, PTTG1IP, MYL6, ACOT13, TBC1D5, SSBP2, ZNF260, TSPYL1, MIR375, PALM2AKAP2, ERO1B, CMAS,
EAF1, ZNF200, ERCC4, C3orf52, FEM1A, MRPS6, LPAR5, MIR345, WDR44, IMMP2L, DGCR8, THAP11, ESCO1, TPM2, FADS1, MBD3, LOC283922, FANCD2, STYX, HDDC2, SRSF1, STAT1, IDI1, SNORA57, CAND1,
SF3A1, RFC3, SNORD60, CENPW, C16orf46, FBF1, DRC10, CLDN7, MRPL46, GMPS, HES6, RPSAP52, VAT1, ERCC5, FAM86HP, LOC646903, ANGPTL2, LACTB2, RTEL1, ACBD6, TUG1, PLEKHA5, TRAPPC2, APOO, GRK6,
MIR4482, TMEM131, RBM15B, NDUFV3, LAMA1, CDCA7L, SNHG29, AMZ2, MTOR, RNF167, PLK4, COPB1, SEC11A, ADSS2, UBE2D1, DYRK2, TMSB4Y, ATXN1, DRAM1, SPAST, DYNLT2B, ATP1B3, STC2, ABI2, BRAF,
PRCC, WDR33, SGSM3, HSP90B1, ZBTB5, RAB20, ZNF844, SACM1L, QARS, BTBD1, DERA, CLPP, REST, NMRK2, TSR3, VPS13B, HYOU1, CIRBP, TTI1, PET100, LOC148413, RNF19B, SPCS2, CAMLG, CRKL,
PGM2L1, AIF1L, LRCH4, PCDH9, SF3B3, OIP5-AS1, ZNF460, BRPF1, MAST4, LOC100630918, PYROXD1, SCPEP1, SZRD1, MFGE8, LZIC, NECAP2, HMMR, MIB1, ULBP3, HEXD, WDR77, MRPL21, ASB1, HDAC7, LRP8,
RGS9, IST1, IFT38, HAUS7, RNF25, CHN1, MRM2, LTBP2, PPIA, NSUN3, SNORD42A, RND3, TMEM168, RXYLT1, MRRF, PALS1, ZBTB44, POLR2A, CAPN5, ECI2, MRPL15, GOLGA1, ANXA7, MIR3678, CACYBP,
PPP6R1, ZSCAN23, RPRD1A, THAP7, CCS, CEP95, STK35, UBE2N, ZNF202, MDH2, TMEM169, MORF4L2, CCDC83, USPL1, PFN2, MPHOSPH10, PARP8, BZW2, TIPARP-AS1, SART1, PRDM10-DT, CENPS, CCDC107, TRIQK, UBB,
SLC39A10, POGZ, MRPL11, MKNK2, BICD1, DLAT, ZNF766, SNORD104, FNIP1, FUBP1, TAF4, CIDECP1, RAB2B, VPS11, DEF8, MSL1, RUVBL2, OCEL1, MRPL9, NDRG1, RHOV, ZRANB2, PARP1, TRIR, DNAJC27-AS1,
BCAM, SOCS2, FAM24A, MZT2B, BRK1, GPX1, RABGGTA, SNORA40, ZNF517, RBM14, ARID5A, DBN1, PLEKHO1, RPL32, OLMALINC, MRPL45P2, SRP54, WDR26, MIR3939, MTMR9LP, DISP3, CNOT8, MRPS7, RPS20, TSR2,
VAC14, SNAP29, H3C4, CNOT6, AMDHD2, CDK11B, PRR14, ATP5MC1, LAMTOR2, MRPL42, DYNLT4, WRAP53, HIF1AN, CRIPTO, LOC642852, TOPORS, SLC7A1, RDH11, ULK1, PSMA3-AS1, HNRNPR, RBM14-RBM4, CCNK, LYPLAL1, PSMA4,
RAB6A, UBXN4, SMIM15, MUS81, JMJD8, CTNNBL1, CCDC112, SOD2, YIPF2, NR3C2, PRMT7, ARL15, IRF6, GCFC2, SNORD95, SUV39H2, GINS4, GPAM, GUF1, TK2, EEF1B2, UBE3B, SMPD2, CRLS1, FASTKD4,
DNAJC4, IFI27L1, VWA5A, SCAF4, CAPRIN2, MDN1, MED6, THEM4, KIF20A, PRPF40A, SNORA78, GLS, ZNF830, STIM2, HAPLN1, PDCL3, RAPH1, ELMOD2, XPA, NHSL1-AS1, ZZEF1, RABGEF1, MIR3158-2, ATP5ME, ARHGAP26,
MIR3143, CA2, PRR14L, KLHL32, THADA, DHX29, NAMPT, FLNB, SERINC4, CADPS, SLC25A11, LRRC57, INO80C, THSD7A, PGAP3, TRAF3IP2, SNX33, VPS33A, AZIN1, NSA2, JKAMP, COQ2, BASP1-AS1, AP1G1, SEPTIN10,
QSOX1, FAIM, DIPK1A, CTDSPL2, SPACA9, FASTKD5, HAT1, SPX, CHD8, SNORD27, METTL21A, ALG5, LRAT, FDXACB1, CHEK2, GLB1L, DSTN, B3GAT3, SIVA1, USP42, CRYZ, TSPAN4, UQCRB, MYO10, NOP58,
RIF1, COMMD1, CWF19L2, BTBD8, ANGEL1, H2BC13, RFX1, ANKFY1, ARHGEF16, TMEM120A, TSLIG1, CENPS-CORT, EPC2, MCAM, MIS12, ZNF568, FBN1, DNAJB11, TPT1, ZNF426, FUBP3, PTDSS2, NAA20, ST7-AS1, LOC286190,
THAP1, RPL27A, ARHGEF26, JPT2, CD320, NOL9, FMR1, ARL4A, NCOA6, LOC285074, TOM1L1, SNORD43, AFG1L, SNORD33, MIR4434, SNORD139, CDC5L, ATP5MC3, SCARNA2, BRMS1L, LOC100507634, SEMA4C, A2ML1, FAM162A, CA14

Gene set: TAF7
TAF7 RNA polymerase II, TATA box binding protein (TBP)-associated factor, 55kDa. The intronless gene for this transcription coactivator is located between the protocadherin beta and gamma gene clusters on chromosome 5. The protein encoded by this gene is a component of the TFIID protein complex, a complex which binds to the TATA box in class II promoters and recruits RNA polymerase II and other factors. This particular subunit interacts with the largest TFIID subunit, as well as multiple transcription activators. The protein is required for transcription by promoters targeted by RNA polymerase II. [provided by RefSeq, Jul 2008] (NCBI Entrez Gene Database, 6879)
Link: http://www.ncbi.nlm.nih.gov/gene/6879
